constitutive secretory pathway
Gallus gallus, Gene Ontology annotations

A process of exocytosis found in all eukaryotic cells, in which transport vesicles destined for the plasma membrane leave the trans-Golgi network in a steady stream. Upon exocytosis, the membrane proteins and lipids in these vesicles provide new components for the plasma membrane, and the soluble proteins inside the vesicles are released into the extracellular space.

Identifier: GO:0045054
Synonyms: constitutive exocytosis
Parent terms: is a exocytosis
Aspect: biological process
Evidence codes: IBA biological aspect of ancestor; IEA electronic annotation

Genes annotated directly (2):
- TRAPPC11 (trafficking protein particle complex 11): involved in, IEA
- RAB11AL (RAB11A like member RAS oncogene family): involved in, IBA
